Organism: Homo sapiens
Source: Enrichr library DisGeNET
Set type: genes associated with a disease
Resource: https://www.disgenet.org

Genes (15):
- CRB1 (crumbs cell polarity complex component 1)
- CTC1 (CST telomere replication complex component 1)
- FRG1 (FSHD region gene 1)
- MT-ATP6 (mitochondrially encoded ATP synthase 6)
- MT-CO1 (mitochondrially encoded cytochrome c oxidase I)
- MT-CO3 (mitochondrially encoded cytochrome c oxidase III)
- MT-CYB (mitochondrially encoded cytochrome b)
- MT-ND1 (mitochondrially encoded NADH dehydrogenase 1)
- MT-ND2 (mitochondrially encoded NADH dehydrogenase 2)
- MT-ND4 (mitochondrially encoded NADH dehydrogenase 4)
- MT-ND4L (mitochondrially encoded NADH 4L dehydrogenase)
- MT-ND5 (mitochondrially encoded NADH dehydrogenase 5)
- MT-ND6 (mitochondrially encoded NADH dehydrogenase 6)
- NDUFS2 (NADH:ubiquinone oxidoreductase core subunit S2)
- STN1 (STN1 subunit of CST complex)

Set: Retinal telangiectasia
